Organism: Mus musculus
Source: Gene Ontology annotations
Aspect: molecular function
Evidence codes: IDA direct assay; ISO sequence orthology

Genes annotated directly (3):
- Cyp2c54 (cytochrome P450, family 2, subfamily c, polypeptide 54): enables, IDA PMID:15102943
- Cyp2c50 (cytochrome P450, family 2, subfamily c, polypeptide 50): enables, IDA PMID:15102943
- Cyp2c55 (cytochrome P450, family 2, subfamily c, polypeptide 55): enables, IDA PMID:15102943

Genes annotated directly: enables, ISO (8):
Cyp2j11, Cyp2j12, Cyp2j13, Cyp2j5, Cyp2j6, Cyp2j7, Cyp2j8, Cyp2j9

GO term: linoleic acid epoxygenase activity
Catalysis of an NADPH- and oxygen-dependent reaction that converts linoleic acid to a cis-epoxyoctadecenoic acid.
Identifier: GO:0071614
Synonyms: linoleic acid monooxygenase activity
Parent terms: is a monooxygenase activity; is a oxidoreductase activity, acting on paired donors, with incorporation or reduction of molecular oxygen
